# FEMALE REPRODUCTIVE SYSTEM (part 1 of 3)

Organism: Homo sapiens
Source: Enrichr library TISSUES Curated 2025
Set type: genes or proteins expressed in a tissue or cell type
Resource: https://tissues.jensenlab.org/Search

Genes (8120):
ADIPOR2, MED20, HNRNPA1, ZDBF2, STK10, HCST, CES2, STX4, SOD2, TMEM203, EXOSC2, SEC16B, CHPT1, SPTAN1, GRID1, OR1J2, ANO1, CCN2, ADCY5, POPDC1, DIO3, CALCRL, SMARCD2, ODAPH, MOCS1,
GBA1, CCND1, MRPL15, ATE1, OVOL1, KRTAP3-2, NFIB, ABHD13, LDHA, HIC2, SMOX, OAZ3, TIPIN, SUZ12, RXFP1, CH25H, PDZRN4, ANKS6, NLE1, MRPS31, DSC3, SEC14L1, PPP2R5A, CHD6, COL18A1,
ABI2, ZPBP, TOMM70, ERMARD, PKMYT1, ZNF726, FEZ2, BUB1B, ELOA, TOPBP1, GJA5, HLA-DRB1, A2ML1, ARHGDIA, CCNL2, OR9A2, DHODH, SIMC1, ARHGAP19, ITGA11, POGLUT3, FBXL17, ZNF146, SOCS4, MAFF,
GEMIN4, QARS1, DYM, TK2, SGSM2, SCGB1D1, CYP1A1, KSR2, APOLD1, CHEK1, C5AR2, PHLPP2, IDE, CCZ1B, GMCL2, GDAP1, C1QL4, PAQR8, GOLT1B, FAM170B, RPL21, ANLN, PKN3, DARS2, ARPC1A,
DNASE1, BTN3A2, SEPHS1, DCST1, GSTO1, CPSF3, PARM1, DSG1, EIF4EBP2, CDC14A, NUP43, TASOR, FNDC4, FGFBP1, RBMY1F, ZNF615, SRRT, YIPF5, SLC6A2, PDCL, MED8, CRY2, GMPR, SPG7, DAGLB,
MEDAG, GPN2, RRAS, NSMAF, ZNF764, SRP19, NADSYN1, IGSF10, ACOX3, ANAPC11, FLACC1, TTK, ZNF14, ZDHHC16, ACKR2, WDR11, ITGBL1, GNPDA1, TMEM178A, ZNF546, ENKUR, ESR2, LAD1, TTC21A, PTPRU,
RPS17, LRP8, MIS18A, ZNF394, KRT23, CYP7A1, COX7C, MACROD2, NSG1, SPATA4, HOXA1, ZFX, ARHGAP8, BTBD2, SCFD2, EIF4G3, CCDC12, SRFBP1, SEMA7A, SPINT1, OR8D2, NUDT15, CNOT1, CEP57, CEACAM19,
SIDT2, UBR1, AUTS2, MIS18BP1, GPBAR1, HPX, SLC26A2, FBN2, EIF3C, C1QL1, ZNF107, CETN1, DSCC1, APOA1, CMKLR1, ZNF667, GLUL, TRIT1, SLC30A6, DSTYK, VGF, ATP5IF1, GALE, GARIN2, AMOT,
PKN1, ZNF225, CSNK1G3, ZNF467, TRIM3, ARHGEF26, FHL5, TTLL7, CDK9, ANKAR, PTPRB, ORC6, ATL3, ACTR8, CBR1, WDR4, INPP4A, FAM186B, SLC12A9, NXF3, OR11A1, PSPC1, RPS16, LAMTOR5, ERCC1,
SERPINB1, KEL, RAB11FIP5, ADAMTS6, PEBP1, FABP7, YEATS2, NRBP2, HMGN4, TRUB1, KIF18B, ADAMTSL5, CDC42, MYEF2, ZNF680, ELOVL6, POGZ, EFNB1, SENP1, MFAP3L, EIF5B, GPR135, B3GALT1, PCTP, PNKP,
ST6GAL2, KCNMB1, BLTP2, PRPS1L1, CERS3, PIP4K2C, KCTD19, SNUPN, XKRX, MTA1, ISYNA1, FAM209B, ZBTB7B, RANBP9, CCDC13, ENOX1, MMP15, ZNF682, RYR2, BBS9, CEACAM21, ZNF692, MARK3, PNPLA6, FAM161A,
PSAPL1, NPL, WDR59, HSP90AA1, DNAI2, TAGLN2, ENTHD1, BCAS3, MFSD11, MMP23B, STK11, LRRC26, GRK6, USP8, MBD5, ALDH3A2, MMP2, KLHDC10, RBM12, ANKRD53, SPIN4, SLC10A1, REXO2, KRR1, GSTK1,
TEKT1, CASZ1, GOLPH3L, ZC3HC1, APOH, UBE2D3, CMTR2, HEMK1, ATP6V1E2, IPO13, CYLD, XCL1, PLK1, DIDO1, FCSK, PPP2R3C, VRK3, STK25, ADNP2, TNS2, DLC1, ANTXR1, RHBDF1, MOGS, DPP9,
CNOT4, ZNF358, PEX26, ACP6, KLHL13, NUP210, DNAJA1, SLC67A1, THRA, AFF4, RNASEL, ADAM2, TFRC, CUTA, GYG1, OSGEPL1, SLC9A8, SPDEF, ADAM11, MYOM3, RNFT2, POLI, POTEF, TEN1, INTS8,
CSRP1, KIF3C, SMIM15, GSTM2, UGDH, CDON, PGK2, HDGFL3, NR4A2, EPHB3, LAMP3, PRSS54, NIPAL1, DNAJB12, NCOA2, LZTS2, KLHL27, SPATA9, MTERF1, ABHD11, MS4A8, MAGEB10, RPS6, SLC13A3, TJAP1,
TRIM56, NFKBIB, GBP1, PGAP1, SLC41A2, OR8G1, SPATA7, AKR1A1, SAMD9, YWHAQ, ITPR1, TBC1D14, FN1, HECW2, COQ7, LYPLA1, OR10S1, SLC27A2, HBP1, E2F8, CDKN2C, UBE3A, TTC29, ING5, ZNF318,
ASB7, OR8B8, CDR2, SNW1, CFAP43, SPANXA1, OR5B2, TTC23, INTS13, ZFYVE1, B4GALNT2, CBLL2, NOB1, ERCC3, EIF4EBP1, SHB, NUDT5, TEX22, ANXA1, RTF1, EGFL7, PRRC2A, ACAD9, SLC25A21, KLHL29,
ZNF384, DROSHA, CLN5, SLC12A6, ENPP2, FRMD6, BNIP3L, PHF1, MRPL3, MCL1, IL17RE, PRXL2A, DCAF7, ZNF746, CSN1S1, LOXL3, IZUMO1, TECR, FRZB, DDB1, LYZL4, AK6, ATG4C, TMTC3, APRT,
LRWD1, MTARC2, PLEKHA8, NT5C3B, ACTL6A, POFUT2, RELL2, MSH4, SUPT20H, HTRA1, TEX11, CPEB3, GREB1L, CSNK1A1, MAP2K7, MBTPS1, TICRR, KARS1, PDGFB, ZNF565, DNAJC30, CRACD, GOLGA2, MSANTD1, PLEKHA4,
LPAR1, TP63, CDK20, MLF1, ZBTB33, PCGF6, DHPS, CHORDC1, PDILT, CETN3, DRD5, RIMKLB, ATOH8, ZNF26, NEURL4, PLIN4, PRPF4, PDE6D, PGAP2, CSDE1, RAN, POMZP3, B3GNT3, CRYZ, ZFP42,
BSDC1, KCNT1, TMEM258, CCDC178, AKAP8, ADSS1, IKBIP, ACTN1, MYNN, BRCA1, SUMO1, RHOD, ZNF446, PELO, TRIM9, LRRC43, SLC6A4, DNAH3, PARD6B, CCRL2, ADGRE5, EMB, PPP6R1, CAPSL, AGFG2,
ITGB3, WWP2, PITX1, WDR5, CDK5RAP2, RNF170, CFAP69, KIF2A, DENND1B, ZNF48, MFN1, ADAR, ASIC1, FARP1, NCAM2, RPS26, BRDT, APPBP2, NSUN5, RCC2, PABPN1L, MATK, KDM1B, CMTM2, NOMO2,
IFT88, TMEM88, ZNF839, OR6B1, PUM3, CARD19, RALY, EXOSC8, POGK, KLK11, MAN1B1, DZIP3, GPR137, APBB1, ZNF574, CCDC80, KCTD21, IPO4, OR52H1, RAD18, RIC8A, TCF7L2, KMT5B, TNFRSF11B, TACO1,
FMOD, BET1, CCDC33, HSP90AB1, CHST2, CANX, MITF, ITPRIP, STYX, RORA, GLRX2, CLDN7, CLEC3A, RAB4B, NECTIN4, ZNF485, OGFOD1, TRIM22, DDX4, MPHOSPH8, CHMP4B, ZNF568, KRTAP11-1, HYDIN, FBXO42,
DDB2, TEKTL1, HDAC5, PTGES3, CSTL1, ADAM18, SLC7A4, ETFDH, RNMT, TENT5C, ATRIP, DPM1, RGMB, APOBR, TYW3, SUN1, MYOZ3, IARS2, USP13, ICA1L, RPL6, ENGASE, TEKT5, ZYG11B, GSTZ1,
USP1, TFPT, FBXW10, POLR1G, PROS1, CCDC47, PRDM4, UBE3D, DDX56, MTFR2, HADHA, ZNF543, SIRT2, CCT6B, RND2, SLC26A11, ALDH16A1, SF3B2, ISL1, RAB14, FAM174B, NUB1, GRK4, CREG1, UCN,
ATOSA, NAA38, CLCF1, CCDC57, RBFOX2, GRPEL1, NUF2, CAPN3, PCDHB11, CFAP184, PNMA1, KIF2C, TRUB2, MMP10, IGLL1, BZW2, CLN8, UBA5, PPFIBP2, CGB8, KLHL10, ECD, TXNDC2, MAT2A, BSPRY,
DEFB127, ZNF510, CRCP, SNAP23, HOOK3, GPR160, FGFR4, ATG13, SYTL1, SIAH1, ELMO2, ZNF443, MAN1A2, NOC4L, HSF5, MAP3K7, GATA3, CLK3, MKRN1, ZMAT2, ODAD1, TMEM59, SPATS2L, SLC25A1, LRRC8D,
PDE8B, PGRMC1, GPATCH8, JMJD7, CDKL3, ANGPT2, UFL1, CCL11, FATE1, RNF113B, SLC27A3, RAPGEF1, GARIN1B, TRHR, AKT1, WNT16, MATCAP2, FAM81B, ELAVL2, DIPK2A, SPSB2, CIMAP1A, ZNF77, HPGD, STX2,
DMAC2, TRMT44, RPL29, RPL22L1, CDK19, FBLN2, ANKRD7, RECQL5, CENPX, CD163L1, POMP, LAMB4, MTFP1, TMEM80, RASGEF1C, RAP1B, TUBA3D, SMIM44, SHISA2, NCBP2, EPCAM, NUP58, STAT3, SDHC, ZNF707,
EPHA1, KCNH8, KMT5A, RDH11, TRAF6, OR2A5, ZFP36L1, GJA4, CISH, IHH, TMEM179B, PPM1A, SF3A1, CNPY4, FAM169A, FBXL7, PERM1, TCTN1, G3BP2, NFRKB, EFCAB6, KIAA1217, VRK2, GANAB, ZNF785,
DAZL, NUTF2, SH2D3A, HORMAD1, DNAJB1, CFAP119, MAP4K4, PRPF38A, SYNM, TNS4, SV2A, HEATR5A, PSMC3IP, TEX15, TLCD3B, RAB24, PAPSS1, OR2M3, UBE2D2, UPF2, CALCOCO1, INTS3, PRRC2C, PARPBP, RHEBL1,
ITGA3, EPDR1, ZNF687, ABL2, RPS25, HSPA4L, LSG1, ACAD8, SLK, NXF2B, NDST1, UPK1B, EMILIN3, EVL, NAA25, GAPDH, TADA2A, CUL3, LRRC8C, CRK, DLK1, NSMCE2, VASH2, BAZ1B, RCOR3,
ZBBX, SP4, UBE4B, CIAO2B, CNST, SLC44A2, PROCA1, CHURC1-FNTB, TWSG1, CAPN6, NMUR1, CRAMP1, SLFN13, CACYBP, TMEM51, SP6, TIMP1, STK24, KIAA0753, UQCRC2, KLF17, HDAC7, ZNF114, ADO, TOR3A,
BPIFA3, L3MBTL2, CREB1, ZNF7, GPS1, DEFB132, TRAF7, METTL13, ST3GAL3, PKIB, KCNK6, ZNF480, USPL1, DMRTC2, PCBP2, ADAM33, C1QBP, ZNF555, MEST, SLC16A11, USP54, MAPK6, CENPM, SLC9C1, HOXA5,
PAAF1, TTC7A, CAPZB, CYTH2, RNF103-CHMP3, ERRFI1, PIGO, CSH1, ZNF415, GATAD1, ALS2CL, MRPL45, RUSC1, SLC5A3, AKR1B1, TEX44, ZNF106, RFWD3, MCTP1, BIRC5, PHRF1, PLGRKT, SLC19A3, ST6GALNAC3, INIP,
CCNB1IP1, OXCT2, GTF3C4, LYSMD1, CNNM2, GPR87, STAT1, UBE2V2, DCP2, HDDC3, SAR1B, DIRAS2, CNOT10, UGP2, SGTB, GLP1R, JHY, PPM1F, UNC93A, TRPM7, LRRK2, COPS7B, KIT, GBP4, KCNJ6,
APOBEC3G, RPS21, RASL12, CALR, GGN, LIMA1, NDUFA10, ADAMTS7, SLX1A, PCF11, LYPD4, DYRK2, CACNB3, SLC2A8, TM2D1, CUL5, CD300LG, SPECC1, ZNF57, CDYL, INCENP, GGT1, TTLL3, BUB3, RHBDD1,
EIF2B3, GPAA1, CERT1, ERFE, SLC35A4, DHCR24, RPL37A, NAB2, CDK10, CBR3, AKTIP, ACTG2, OPTN, IRAK1, ISCA1, GADD45A, SPRR1B, HMBOX1, PALS2, CTCFL, CCR7, ZSCAN26, SZT2, ARHGAP36, NR2F1,
ACVR1B, ANKRD16, RCN1, NKD1, HOOK1, PCDHB8, MX1, ARHGAP22, ANHX, POGLUT1, GNB1, PROKR2, CDH13, HSD3B7, S100Z, TMEM209, CRISP3, HEBP2, ZNF83, EPS8, NANOS1, PIP4K2A, DNAJC11, NBPF1, FEM1C,
GORAB, HAPLN1, UCHL5, ERBIN, OOSP2, UTP15, DYNLT4, NRN1, TUBD1, INTS5, KTN1, PFKFB3, SUSD4, UNC93B1, CTTN, MAGEA6, TMEM231, FAM133B, TIMM17A, RAB27A, EDC3, HVCN1, GIMAP2, TARDBP, DEUP1,
SUSD3, ID1, SCUBE3, SKAP2, MORF4L1, MUC4, SYT16, NKD2, NAPSA, SESN2, SMARCC1, FEM1B, GATA5, LRPPRC, KLF7, ESRRB, STARD7, AK7, USP19, CBR4, GOLGA6A, KDM2A, FRS2, LRRC23, WDR62,
SYTL5, SUPT7L, MEIS3, ZNF133, MRPL42, RHBDF2, SNF8, DLGAP3, PCDH20, PIF1, EML4, TUBB6, SERBP1, PRRT2, CCND2, DHCR7, PRORP, BABAM1, ARMC2, CCDC81, GLMN, GGA1, OSR2, ZNF646, KAT8,
PRRG1, NEDD4, LRRFIP2, RNF7, GIGYF1, TAF15, MAX, MAPK7, FOXR2, SKP1, SSR1, CCDC88A, OR10A3, BICDL1, MSL3, TERB1, TSGA10IP, OR7D4, ZNF85, ANKRD17, CDK5R1, HNRNPF, MLH1, AKAP8L, PHC2,
BIRC2, ZNF678, TBXA2R, TIPARP, CASP1, DLX3, PSG8, CUX1, KDELR3, DEPDC5, IDO1, UCKL1, SPACA1, RFX1, RAB35, SRXN1, STX5, ACOX1, SUB1, TLCD1, PWWP2B, UBE2N, PARP11, ARL6, DTL,
ITGA5, TRIM24, CCDC107, ODAD4, PLCB3, SMAD1, ARHGAP11B, FUCA2, ZC3HAV1, HDDC2, EEF1B2, MCUR1, DNAH8, PACRG, SPDYE3, MAD1L1, PRKAG2, NUP210L, UBE3C, MORN3, FAM111B, RPS18, STS, TNIK, RNF113A,
MAGEB6, GPNMB, CASKIN2, ERLEC1, KIR2DL3, SPINT4, BRD4, SPATA18, HDAC11, NFIL3, NUDT11, SDC1, RAPGEF4, RFX7, FUT4, RSL1D1, KCNJ13, RAD51D, HECTD4, ZNF395, SEPTIN1, ODF2, ZBTB47, CWC15, PRPF8,
KDM5C, SMYD5, SPANXA2, NEK4, EIF4G1, NOG, DHRS12, SUGP2, ORC3, GCNT7, ZNF3, ZNF772, USP47, CATSPER1, ASPSCR1, PGM1, MYL12A, TRAPPC1, SPOCK1, MSI2, GOLPH3, ZMYND12, CUL9, CEP192, SEPTIN6,
NFS1, KLHL7, AURKC, TMEM161B, GGPS1, UQCC3, CCDC97, CAPNS1, MTFR1, ZDHHC12, LTBP3, TRAPPC3, NPR1, ICE1, IFT46, PREB, TMIGD2, SYNJ2BP, PLAGL2, TEK, SLC30A3, KIF27, FBXO30, RPAIN, FNDC7,
RGPD1, SLC35C1, DGCR8, JAKMIP3, CYB5D1, KAT14, NDUFAF1, MMS22L, H2BC21, CBY2, TMEM40, NDUFAF3, CYP19A1, KALRN, SYCP1, SPIRE1, PYCR2, UXT, FBXO25, ATP8B3, SLC7A1, ATP6V0A1, METTL3, HCFC2, DSEL,
CALM1, USP34, ATG4D, PPOX, GAS6, HOXA11, DGCR2, MLLT10, ZDHHC23, CCDC22, SRP54, TXNDC16, UNC45A, UQCRC1, OR6F1, ECT2, DCAF8L1, SERPINB8, ADAM10, RNASE6, RDH13, CCNYL1, TMEM184B, TEX2, LRRC45,
AQP8, PCGF1, SPRY4, INHA, DVL3, CEP43, FXYD3, ZKSCAN3, SCYL1, HNRNPU, HAUS7, POU2F3, SYNJ2, AXDND1, SAXO1, RNF40, DNAJC21, ZDHHC20, ZNF706, GLYAT, AKAP12, RPS7, DMAC2L, PACS1, ZNF547,
HDHD2, TBL3, OPA3, ZNF184, NR2F6, ARHGAP20, TSPYL5, TEDC1, SULT4A1, CXXC1, TBCE, SH3BP5, INTS6, PLPBP, DEFB1, TMPRSS13, RASA3, ACTA2, TTC21B, DDX49, POC1A, PARP9, MFSD6L, S1PR3, TMEM135,
SPDYE1, MEX3D, PRPF31, MBNL1, CDKN2AIP, PPP4R1, NUDT21, RPL32, TCF12, SH3D19, TPM1, CISD2, RETSAT, IL37, ADCY4, NOA1, ILK, TNFRSF1A, PPIL6, ARHGAP11A, PSMD1, RO60, BAZ1A, TAX1BP1, GSG1,
GPR176, ZZZ3, AGXT2, WASF1, ESR1, DDI1, DMRT3, MOSMO, EPPK1, PELI1, SEC62, NUDCD2, TRIM60, HPS1, CFLAR, LYSMD3, GRAMD1C, TRIM11, OTULINL, FAM181A, SPATA31A3, HMGXB3, TMEM109, NCAPD3, AP1AR,
DCLRE1A, EVA1A, GCNT1, TSC1, GALNT10, ERMAP, PDXP, SPATA6, FAH, CCDC87, NPC1, TEAD2, RSPH6A, RHOT2, URGCP, IGFBP5, CORO6, TMBIM1, GRB14, TKFC, DDX18, UGGT2, RAD50, ETNK2, ARHGAP44,
MTX2, EPPIN, MOSPD1, ZNF354C, TDRD1, EIF1AX, ZNF518B, MRM1, ZNF679, PIGF, PPP1CB, KCTD14, DPP4, ROBO2, PLCXD3, MCTP2, H3-3B, BCL2, FLVCR2, ISG15, ECE1, FYN, OR7A17, TAF3, COG7,
DOCK7, MMS19, GJA9, PRELID3B, BMAL2, RANBP3L, SPACA5, NGDN, MAP3K15, MRPL33, ERO1B, PARP2, RIGI, NLRC5, NDOR1, FAU, ABCG2, PDSS2, RAD9B, ASPG, MAMDC2, PLK4, ESCO2, ZFP90, SERPINE1,
PLAA, TK1, MYT1L, AREL1, STMN1, COL14A1, ANKIB1, CEP170, SLCO3A1, CFAP221, PAXBP1, GNG7, ULBP1, PTGER2, SGK1, NOSTRIN, IGFBP4, PBLD, RCAN1, ACADSB, TGFBR1, FTSJ3, PEG10, PCLO, RHBDL2,
YOD1, WEE1, EMC10, ADAM15, ZNF493, LRRC59, POU5F2, TNFRSF12A, ATG16L1, LIMK1, ALG3, PRSS50, ZC3H11A, NOL9, PITX2, RASGRP3, ERG, IFI30, RETREG2, NUCKS1, VAMP2, TPM3, PUS3, ERP29, DCTD,
FCN1, ADNP, SRP14, SERPING1, SSX2IP, SRSF3, SPATA31D4, MXD1, HSDL2, ALAS2, TMEM186, NSD3, NYNRIN, ASZ1, PCSK2, NUDT13, ETV2, SLC38A12, FAM185A, TMEM196, AOPEP, HMGCL, SNX4, NLRP4, USO1,
TRMT6, NCK2, NDUFS8, IRF2BP1, PLEKHB2, PHF21A, CDCP1, NCAPH, ZNF280D, PLPP7, PALM2AKAP2, ASNS, POT1, LIX1L, CFH, HSFX2, KLF5, LIMS4, SVEP1, ARPP21, ZNF541, LUC7L2, DEFB125, ECHS1, OLA1,
TSPAN3, ZNF398, ERCC2, ARHGAP5, IFT54, RRAD, KIFBP, ZNF512B, SPX, CFAP100, ACVRL1, SMAD3, ZNF564, TFIP11, VWA3B, QRICH2, UCP2, ATF7IP2, CATSPERH, CMTM6, AKAP4, TADA2B, ZSWIM3, OTOA, LRTOMT,
SH2D4A, GDF10, MON1A, BCL2L13, IFIH1, SCGB2A2, MCM4, ZFP1, AURKA, LARP1B, ARHGEF6, TXNDC12, ECM1, SS18L1, SCARF1, ZNF267, MYH14, NUP160, NHLRC3, ANGPTL2, HINFP, CYBRD1, JTB, SGCE, INHBA,
UBL7, WNT10B, RLBP1, USP48, DYRK4, ZNF614, PRRG4, JAG1, IMMT, FBXO38, CFAP45, H1-0, KLHL42, MAN2C1, MRPL4, PRL, MOCS3, IPO11, MASTL, LAMP2, SLC30A4, MRPL30, RUBCNL, TRIM43, PRDX5,
CD34, SLC22A14, INTS4, TIMM17B, SGF29, LONRF1, MMP14, TMC2, BBS5, MBOAT1, MORF4L2, EIF2D, AP5S1, IL36B, ARMCX2, CTAGE6, SEC31A, MZT2A, GRN, PPDPF, GPRC5C, ZNF174, SLC44A4, ESAM, GOLGA3,
NBPF15, SLC25A24, WDFY3, MAGI1, ZNF703, CYB5B, ACOT2, ZBED2, FABP3, CALM2, UBASH3A, SLC8A1, ZNF233, SRPK3, PDLIM2, HMGA1, RBM5, KANSL1L, ZNF638, CLMN, RPS19, CWC22, CNN3, SPPL3, MTIF3,
CCDC9B, SH3RF1, POLR3B, IL17RA, MPG, BOD1L2, CYB5R4, DNAJC27, TNFRSF10B, FAM50A, EHMT1, ATP8B2, IPO8, GSTM3, HPSE, PLOD1, GDF7, TP53INP2, RPL7, ELOVL5, CES1, MAN2B1, MTMR9, SIPA1L2, TMPRSS2,
ETS2, PCP2, NSMCE3, DHX57, CREBZF, PLAC8, DCAF6, CDCA5, NOD1, MESD, PTP4A2, GSTM4, RAD54B, SGTA, SRPX, UNC80, PPHLN1, TPST2, DNMT3L, RSBN1L, APH1B, PSG5, CASP4, ZNF701, LRIT1,
PPP2R5C, L2HGDH, ANKH, BRD8, BRD2, SLC36A3, GNAO1, ACOT13, SSH3, DHRSX, GNB2, REPS1, TAOK2, SPPL2A, MCM3, ARID4B, ZNF782, SSUH2, JADE2, GK3, CCT5, CEP72, CYLC1, ADARB1, TRIM25,
ZNF273, KIF15, PAFAH1B1, DUSP12, GTF3C3, SLC6A15, DCP1B, CLU, MCM8, ARL5A, LONP2, EEF1AKMT4-ECE2, MARVELD3, ZNF439, IKBKB, UNC50, PKDREJ, TP73, PTGR1, PDK4, ZHX3, NUP62, XPO5, NOX5, NHERF2,
BMP2K, STARD13, CBFA2T2, OR56A4, ARF6, PTGR3, CCDC186, TBC1D3I, TSACC, ZFYVE28, NSUN6, PDCD11, PRKD2, HSD17B12, THOC2, HSPA4, KRTAP26-1, NCAPG, LRRN4CL, PGAP4, RPP14, PIH1D1, SLC46A2, DEFB123, MADCAM1,
RAVER1, PROSER3, ANAPC4, MCMBP, CAMK2B, PLEKHH1, TRIML2, RBM10, KDM1A, TBC1D17, FOXJ1, SDHB, IL22RA2, LYRM2, PMM2, SLC9A9, EEF1E1, CBLL1, SASH3, DDX41, USF3, SSR4, STX11, TAF9, NEU3,
AHR, F11R, ZNF461, KBTBD8, TASP1, CHCHD1, UBTF, AMOTL1, GJB7, KCTD11, RBPJ, PPP3CB, PABIR2, NHP2, PAPPA, EMILIN1, TICAM1, OR2J3, CCDC92, PIGY, ADAMTSL4, PLSCR1, KDM3A, ANKRD6, APTX,
PLEKHG4, TSG101, PRND, TLR6, GFI1, SERGEF, DEPDC1, CDC14C, PTGES, GUCD1, ZNF292, RAD21, MANSC1, ATPAF2, UBE2I, TUT7, DYRK3, CYB561A3, DRC7, ACOT4, PPP4R2, SLC25A31, PEX12, FGB, CNOT6L,
IL16, BCLAF1, DIP2A, CGNL1, OR12D3, RAB33B, OSCAR, ACP4, FAM209A, XKR9, MBD6, TENT4B, FLNB, ZNF346, IQCN, CYTH3, DDX54, GAREM1, RHOXF1, ZDHHC18, AAMDC, PRSS36, GET4, PSMG3, TRIM39,
OR1K1, ASCC3, LRRC28, NID2, OGFR, DAAM1, FAM50B, SWSAP1, TRIAP1, C2CD3, MDK, LIN54, VTN, ZNF783, FAABTP, EXOC4, TINF2, CYP11A1, RAB28, MED29, FAM174C, CHEK2, MGARP, ZNF397, RAB15,
RGS5, ZNF500, BAG2, EIF3J, HMGB4, MEFV, ARMC3, BEND2, IFI27, TCEAL4, PGRMC2, OR1E1, KDM4B, MYB, ZBTB44, IMPACT, GPR34, THBS2, VMAC, CEP85, CACTIN, SPON2, IL1R1, MED6, NDUFB10,
CNNM3, FCGR2A, RPS6KL1, SERINC3, MRPS6, GDPD5, RHPN2, CATSPERE, ELSPBP1, EPHX2, XRCC2, HSPB7, RPL7A, ST3GAL4, EPOR, TANK, PIGT, ZP2, DPYSL2, PPP1R2, ESM1, TSEN54, CEP19, MEAK7, PUDP,
MARCHF10, CPSF2, COTL1, ZNF10, PLK3, CPO, FBXL5, MGAT4C, MRC1, CSNK2A2, ZP4, PROK1, DEPTOR, ARHGEF3, ZNF569, RCBTB2, FBXO4, SUSD6, SELENOW, IGSF11, DDHD1, CPSF7, CARD14, ENDOD1, UBTD2,
ASTE1, NDUFA5, CCNB2, RGL4, SRSF2, THAP11, FAIM, TMEM208, SEPTIN9, LDHD, FNTA, ZNF71, SEC31B, PARVA, ACAD11, TCTN2, CDKN1C, GAD1, MALT1, LHX4, OSMR, DDX24, ERGIC2, SLC30A2, ITM2B,
ISY1-RAB43, FSD1, KHDC1L, PPP4R4, KNL1, TEX13A, LGMN, TRIM37, SLC22A23, AMPH, SDC4, NRF1, SOX18, CDADC1, TP53I11, TMED4, WASF2, MCOLN3, GNAI2, CFAP52, ZNF829, OLFML2B, CASP5, XPA, ABCF1,
CIP2A, ASB9, ZFP91, TIGD5, MFSD2B, C2CD2, SPATA20, BMP1, EPRS1, IFT20, ARHGAP33, RNF128, STXBP3, TTYH2, UBXN8, NUDT18, ABCE1, ITSN1, CYREN, RNF123, INF2, THAP6, NOX4, NUMB, AP2A2,
PTK2, BBX, LDB3, ABI3, FBXL19, RFK, TOMM22, PLXNA4, GYS1, ENG, AP2B1, SENP5, HTR7, CSTB, TMEM139, FAM110A, MACROH2A2, MTUS1, JMJD8, CRYM, DOCK8, RAB3GAP1, MAGED2, KHDC3L, AVIL,
PCCB, ABCB9, LDAF1, RFX4, JRKL, ENOPH1, LY96, FRMD8, STRA6, EHD4, LAMA5, IPO7, HERC6, TAC3, CLASP2, FCRLB, OR5A2, FASTKD1, PAGE4, PPA2, RFT1, ZNF43, DNAJA4, GSC, COMMD10,
TRAF5, SPINDOC, HARS1, WDFY2, GPD2, COQ5, ITPRID1, BCL2A1, EEF1AKMT4, TYW1, MYLIP, GTF2IRD2B, CEP104, RAB7A, CHCHD3, ATXN2L, WTAP, THEMIS2, RCBTB1, USP27X, SELENOF, PADI6, PRPF19, CIAPIN1, PRKAA1,
ARSA, KIFC3, VPS35L, IKBKG, RIMBP3, PUS1, GXYLT1, IL17RB, ZNF28, ANXA5, CNOT2, TBL2, PLLP, UBL4B, HINT1, TXNIP, PLEKHM2, MLLT3, POU4F1, NECAP2, LRAT, LIN28A, ABCA8, SPATA2, TTLL6,
GOLGA7, HIF3A, TAPBPL, REG3G, CDC7, TMEM117, L3MBTL3, CAND1, FEZF1, STAU2, ATP5PO, CLASP1, METTL15, COMMD5, MRPL36, TOP1MT, CSF1, ALDH9A1, PTPN2, RPRD1A, PCSK6, RPUSD4, NETO2, PKP3, PPP1R7,
OR2Z1, FASTKD2, CEP20, DNAH5, RAB40C, LAMP5, RABEPK, SERINC2, ZNF544, ATG5, SLC9C2, CSNK1A1L, TES, KRT33A, DENND4A, SLC45A4, FBXO5, GSN, STAG3, NME9, TLK2, IST1, TGOLN2, ZNF22, ENO1,
RPL14, TLK1, AAGAB, KPNB1, RTL10, CDKN1B, WDR70, CFAP74, SPTY2D1, MACROH2A1, STPG3, CUL1, DEDD, ERMP1, GOLGA8B, WNT6, NAA40, TMEM39B, PDLIM7, PARN, TRMT61B, AKAP11, CCDC39, KCNN2, NLRX1,
NDNF, ITGB1BP1, NUCB1, SPAG11A, VAX2, CNNM4, LRRC8E, KIF4A, ZNF768, HTR2C, BYSL, PSG11, B4GALT1, EPYC, CATSPERG, RBM46, HIP1, DPPA3, MMP16, ACER2, RAB21, BDH1, NEK8, SHCBP1L, SACK1F,
FGF3, CSTF3, CNNM1, CNTN3, HGSNAT, DOC2A, TMEM64, TMEM44, YWHAE, SART3, UBE2D4, SKIL, SDR9C7, FAM53A, EXD1, IMPDH2, CDC5L, FDX1, ZNF821, ARHGAP12, AP1M1, FLAD1, ZNF165, ZNF282, MYO7B,
GOSR1, C1GALT1C1, SCAMP3, SERPINB6, AFF3, GUCA2B, ZNF841, HPGDS, THRB, CSNK1G2, CHRDL1, PLXNB2, NUP85, TRMT61A, TAF11, HAUS8, MTCH1, DDX3X, IQGAP2, KIAA1191, TSGA10, KDM4D, NFKB1, NUDT1, SRSF6,
GABARAPL1, USP42, ADORA3, ARFGEF1, EXTL3, MAGEH1, SLPI, ATAD5, CCDC59, TRA2A, OR10A4, OR7A5, TMEM106A, LAPTM4B, UBR4, KIF21A, COX7A2L, NFKBID, CALML4, FAM9B, EXOSC10, FBLN5, PRR5L, SNRNP27, NHLRC2,
LRRC37A3, QRICH1, RUVBL1, MBOAT2, CMYA5, PEX11G, PCCA, SPATA31A7, EZR, ACSL3, MICALL2, PPP2R1A, MKNK1, LDHC, ST7L, MEX3B, ITPRIPL1, GPRC5B, SMARCE1, POLDIP3, PRPF39, PTPRD, SCYL3, CC2D1B, HTR1D,
SPHK1, EIF2AK2, SNX27, GARIN1A, RNF187, SLC3A2, LTV1, CNTN2, PHTF2, MNS1, POLA2, GABPB2, TSHZ3, KCNMA1, ARMC12, ALMS1, VWF, RPS9, ASAP2, PHF7, ZNF599, PPP1R36, DLL4, ZNF549, MUC5B,
PRKD1, GNA12, DNAAF3, TSPYL2, OR9A4, ZNF302, LARP4, DUSP4, AKAP1, GNPDA2, SRRM2, TMEM115, LUZP1, PIM2, DNAJC13, SHBG, ITIH5, KPNA5, TMPPE, SMARCD3, ASXL3, ZDHHC5, DENND6A, ACE, H6PD,
ZFYVE19, SREK1IP1, LSM6, WNT1, MAMSTR, FMNL3, PSMB7, ALDH1B1, ATOSB, MAPKAPK2, OXLD1, DENND2B, ETV6, MMAB, GPD1L, SPATA19, HCCS, UBL5, CHMP6, GHDC, TTC4, TESK2, OR4C13, NUDT16, RPS13,
TMEM154, VPS13A, SEC13, FIGNL1, RIPOR1, PPP5C, CNOT8, NRGN, CBX2, PREPL, ULK2, INO80D, HNRNPUL1, CDCA7, AP3B1, S100A6, ABCB7, REST, CPOX, AFAP1L1, NMNAT1, ZCCHC17, ZNF551, CTNNBL1, ABTB2,
ACOXL, LARP1, POLR2J2, AQR, ABCA12, HPN, GKAP1, ZBTB18, RAD9A, DCAF15, MMP12, IL1R2, WIPI1, CHIC1, PREX2, SMN2, FAXC, PRIMPOL, AKR1C1, FUT7, THSD4, PDGFC, PPIF, GSTA3, CHTOP,
CEBPB, EQTN, AFG2A, TAF10, SLC7A11, EXOC1, DMRTB1, REP15, PRKACG, HOXB3, FMO5, CDK2, FUNDC2, GRK2, BBC3, MOB3B, DELE1, LCA5, RUVBL2, OR2L2, TEAD4, ANKRD33, ZMYND8, NXF2, TAF1L,
STK17A, EIF3B, LCMT1, NMU, DHTKD1, COBL, HEXIM2, LRRC69, VASN, ITGB1, RARB, ELOVL2, CGB3, PIK3R1, SLC36A2, SPEF2, DENND5B, KCNH6, ERI2, ADCK5, LDLR, TBC1D16, ATP2C1, RGS10, HORMAD2,
NCR3LG1, CA14, PSMD10, NEK2, CCDC8, RAG1, EIF4E, TMEM97, ADGRF5, SEPTIN7, CLN3, RHOT1, TSKU, TMEM147, ALCAM, SNX7, SERINC1, NOTCH4, IFNA2, ANAPC2, ENDOG, MPZL1, TULP2, CDC50A, DPH6,
ZNF816, SPIN2B, PDPK1, UIMC1, USP26, C1QTNF5, FSIP2, SEMA4A, SLC35F6, FOXK1, ZFP41, PDCD6, ZFR, UBL3, HEG1, MTMR6, ZNF219, TRAPPC2, ATIC, DRAM1, CCNB1, NCLN, PFN4, SELENOO, TMEM42,
TAF5, RGS3, ADPRHL1, UHMK1, RNF6, HS3ST5, SLC9B1, SLC39A9, GEMIN5, RBMY1D, MEF2D, FCHO2, RPS8, PDXK, HARBI1, CEP250, ZFP36, ALDH5A1, WBP4, S100A4, ANKRD26, H2AC1, KCNS2, ADGRA2, RTN4,
FYCO1, WDR45B, DGKA, TGIF2, LRIF1, ZNF41, TMT1A, WDR55, GLRX5, LARP7, FKBPL, GGT5, SPMIP10, UHRF1, CCDC146, LACTB2, NEK1, SLC39A3, TSC2, CDY1B, TWF1, CCDC112, EIF3A, PITPNB, CASC3,
DCT, LRIG1, TLE1, FAAP24, DDX19B, PRKCA, SERPINE2, GAS2L3, TNFRSF8, BLZF1, GORASP2, IFI44L, THOC1, CCDC102A, GLCCI1, CPM, TMEM184C, CEP164, NAPB, SLC40A1, CD274, PSMB6, KBTBD3, ANKRD36B, FAM162A,
CNOT7, LPCAT4, CEP112, PIGG, PLSCR2, CWC25, PARS2, BCAT2, CCIN, TEX13B, RSPO1, SIN3A, SLC25A46, RMP64, PTGDR2, VDAC2, PRPH2, HSFX1, HOXB2, ACOT7, ALDH4A1, MMP11, HSPB9, ACSBG2, DNM2,
MYL5, GCNA, RAB18, GOT1L1, DNPH1, GPHRA, OXSM, OR4F6, ALKBH2, ABR, ABHD2, PLA1A, RABL2B, MFSD2A, ZNF169, LLGL1, EGR3, GCC1, PIH1D2, SOD1, GTF2H3, RNF168, CYB5R3, TSHZ2, GSTCD
